positive regulation of transmembrane receptor protein serine/threonine kinase signaling pathway
Sus scrofa, Gene Ontology annotations

Any process that increases the rate, frequency, or extent of the series of molecular signals generated as a consequence of a transmembrane receptor serine/threonine kinase binding to its physiological ligand.

Identifier: GO:0090100
Synonyms: positive regulation of transmembrane receptor protein serine/threonine kinase signalling pathway
Parent terms: is a positive regulation of signal transduction; is a regulation of transmembrane receptor protein serine/threonine kinase signaling pathway
Regulates: positively regulates cell surface receptor protein serine/threonine kinase signaling pathway
Child terms with annotated genes: positive regulation of transforming growth factor beta receptor signaling pathway (16); positive regulation of BMP signaling pathway (21); positive regulation of activin receptor signaling pathway (2); positive regulation of SMAD protein signal transduction (21)
Aspect: biological process
Evidence codes: IEA electronic annotation

Genes annotated directly (2):
- TGFBR3 (transforming growth factor beta receptor 3): involved in, IEA
- GDF2 (growth differentiation factor 2): involved in, IEA

Further genes annotated to more specific terms (53):
- CCN1 (cellular communication network factor 1)
- ZNF423 (zinc finger protein 423)
- FERMT1 (FERM domain containing kindlin 1)
- GDF6 (growth differentiation factor 6)
- CRB2 (crumbs cell polarity complex component 2)
- ACVR1B (activin A receptor type 1B)
- ENG (endoglin)
- HIPK2 (homeodomain interacting protein kinase 2)
- EP300 (E1A binding protein p300)
- GDF7 (growth differentiation factor 7)
- SOX11 (SRY-box transcription factor 11)
- SCUBE3 (signal peptide, CUB domain and EGF like domain containing 3)
- SMAD4 (SMAD family member 4)
- NOTCH1 (notch receptor 1)
- KDR (kinase insert domain receptor)
- CREBBP (CREB binding protein)
- NGLY1 (N-glycanase 1)
- FLCN (folliculin)
- GDF11 (growth differentiation factor 11)
- TGFB2 (transforming growth factor beta 2)
- ELAPOR2 (endosome-lysosome associated apoptosis and autophagy regulator family member 2)
- TGFBR1 (transforming growth factor beta receptor 1)
- THBS1 (thrombospondin 1)
- HFE (homeostatic iron regulator)
- BMP10 (bone morphogenetic protein 10)
- CDKN1C (cyclin dependent kinase inhibitor 1C)
- MEN1 (menin 1)
- ING2 (inhibitor of growth family member 2)
- SNW1 (SNW domain containing 1)
- FKBP8 (FKBP prolyl isomerase 8)
- NUP93 (nucleoporin 93)
- ACVR2A (activin A receptor type 2A)
- GDF5 (growth differentiation factor 5)
- NRROS (negative regulator of reactive oxygen species)
- FOXD1 (forkhead box D1)
- PPP1R8 (protein phosphatase 1 regulatory subunit 8)
- STK11 (serine/threonine kinase 11)
- NODAL (nodal growth differentiation factor)
- FBXL15 (F-box and leucine rich repeat protein 15)
- UBE2O (ubiquitin conjugating enzyme E2 O)
- NUMA1 (nuclear mitotic apparatus protein 1)
- SULF1 (sulfatase 1)
- BMP6 (bone morphogenetic protein 6)
- SMAD2 (SMAD family member 2)
- GIPC1 (GIPC PDZ domain containing family member 1)
- DAB2 (DAB adaptor protein 2)
- TGFB1 (transforming growth factor beta 1)
- MYOCD (myocardin)
- ARK2C (arkadia (RNF111) C-terminal like ring finger ubiquitin ligase 2C)
- INHBA (inhibin subunit beta A)
- ATOH8 (atonal bHLH transcription factor 8)
- SDCBP (syndecan binding protein)
- BMP7 (bone morphogenetic protein 7)
